HES6
Homo sapiens, Enrichr library Enrichr Submissions TF-Gene Coocurrence

Set type: genes that most often occur with a transcription factor in gene lists submitted by users
Resource: http://amp.pharm.mssm.edu/Enrichr

Genes (299):
ABCB1, ADAMTS1, ADGRG1, ADM, ALDOC, ANGPTL4, ANXA2, APOE, ARL4C, ASF1B, ASNS, ASPM, ASS1, ATF3, ATP1B1, AURKA, AURKB, BHLHE40, BIRC5, BTG1, BTG2, CA2, CAMK2N1, CCN1, CCN2,
CCNA2, CCNB1, CCNB2, CCND1, CCND2, CD24, CD74, CD9, CDC20, CDCA3, CDCA5, CDCA7, CDCA8, CDH1, CDH2, CDK1, CDKN1A, CDKN1C, CDKN3, CDT1, CEBPA, CEBPB, CELSR1, CENPF, CHEK2,
CITED2, CKB, CKS1B, CKS2, CLU, COL18A1, COLEC11, CORO1A, COTL1, CRIP1, CRIP2, CSRP2, CST3, CSTB, CTDSP2, CXCL10, CXCL12, CXCR4, CXXC5, DBI, DBP, DDIT4, DDOST, DDR2, DHCR7,
DHRS3, DLC1, DLGAP5, DLL1, DNPEP, DPYSL2, DTL, DUSP1, DUSP5, DUSP6, E2F2, EGR1, ELOVL6, ENC1, EPHX1, EPRS1, EZH2, FABP5, FADS1, FADS2, FANCA, FASN, FDFT1, FDPS, FEN1,
FGFR3, FHL2, FKBP5, FLNB, FN1, FOS, FOXM1, FSCN1, FZD9, GADD45A, GADD45B, GADD45G, GAPDH, GDF15, GINS2, GPC1, GPI, GSN, H1-0, H1-2, H2AX, H2AZ1, HES1, HHAT, HJURP,
HMGA1, HMGB2, HMGCR, HMGCS1, HMMR, HOOK1, HOOK2, HSPA8, HSPB1, ID1, ID2, ID3, IDH1, IDH2, IDI1, IER3, IFITM3, IGFBP2, IGFBP3, IGFBP4, IGFBP5, INSIG1, INSM1, IRS2, ISG15,
ITM2C, JPT1, JUN, JUNB, JUND, KIF11, KIF2C, KLF4, KPNA2, KRT18, KRT8, LDHA, LFNG, LGALS1, LGALS3, LGALSL, LMNB1, LMO4, LPIN1, LRIG1, LRP8, LY6E, MAD2L1, MAFB, MARCKSL1,
MCM10, MCM2, MCM3, MCM4, MCM6, MCM7, MDK, MGLL, MIF, MKI67, MLF2, MRPL41, MRPS12, MRPS7, MSMO1, MT2A, MTHFD2, MYB, MYBL2, MYC, NCOA3, NDRG1, NDRG2, NEK2, NEURL1,
NFIB, NHERF1, NNAT, NPPC, NREP, NUSAP1, ODC1, PAFAH1B3, PBK, PCDHB16, PCNA, PDPK1, PHGDH, PHLDA1, PIMREG, PKN1, PLK1, PLPP3, PMEPA1, PRC1, PRG2, PRNP, PSAT1, PSMA7, PTP4A3,
PTTG1, PXDN, RACGAP1, RAMP1, RBP1, RGS16, RGS2, RHOB, RRM2, S100A10, S100A6, SACK1D, SAT1, SBK1, SCD, SDC1, SDC4, SDF2L1, SELENOP, SERPINB8, SERPINE2, SGK1, SLC16A3, SLC29A1, SLC2A1,
SLC7A5, SMIM29, SOAT2, SOCS2, SOX11, SOX4, SPINT2, SPP1, SQLE, SQSTM1, SREBF1, STMN1, TAGLN2, TESC, TFRC, TGFBI, THBS1, TINAGL1, TK1, TM7SF2, TMEM158, TMEM97, TNFRSF12A, TOP2A, TPM1,
TPX2, TRIB3, TSC22D1, TSC22D3, TST, TUBA1A, TUBA1B, TUBA4A, TUBB, TUBB2A, TUBB2B, TUBB3, TUBB4B, TXNIP, TYMS, UBE2C, UBE2T, UCP2, UHRF1, VIM, VSIG2, XBP1, ZFP36, ZFP36L1
